Organism: Homo sapiens
Source: miEAA, NPInter mature

microRNAs (4):
- hsa-miR-132-3p
- hsa-miR-16-1-3p
- hsa-miR-212-5p
- hsa-miR-424-5p

microRNA set: PARP8
